Organism: Homo sapiens
Source: MSigDB 2026.2.Hs, GO cellular component

Members (5):
AFF1 AFF3 AFF4 EAF1 EAF2

Gene list: GOCC_SUPER_ELONGATION_COMPLEX
super elongation complex
Exact source: GO:0032783
